Organism: Homo sapiens
Source: Harmonizome
Gene-disease associations curated from genetic association studies

## carcinoma, squamous cell; chromosome breakage; head and neck neoplasms; neoplasms, second primary; squamous cell carcinoma
disease cluster belonging to disease group cancer (Genetic Association Database)
Genes: GSTM1, GSTT1

## insulin resistance; metabolic diseases
disease cluster belonging to disease group metabolic (Genetic Association Database)
Genes: ADRB2, ADRB3, LEPR

## coronary stenosis; myocardial infarction
disease cluster belonging to disease group cardiovascular (Genetic Association Database)
Genes: MTHFR

## body mass; hypertension; insulin; lipids
disease cluster belonging to disease group metabolic (Genetic Association Database)
Genes: ADRB3

## complication, cardiovascular pregnancy; pregnancy complications, cardiovascular; venous thromboembolism
disease cluster belonging to disease group cardiovascular (Genetic Association Database)
Genes: ANXA5

## carcinoma; esophageal neoplasms; oesophageal neoplasm
disease cluster belonging to disease group cancer (Genetic Association Database)
Genes: HLA-DRB1

## cadaver; diabetic nephropathies; diabetic nephropathy
disease cluster belonging to disease group unknown (Genetic Association Database)
Genes: CNDP1

## apoplexy; migraine disorders; stroke
disease cluster belonging to disease group cardiovascular (Genetic Association Database)
Genes: MTHFR

## cerebral small-vessel disease
disease cluster belonging to disease group cardiovascular (Genetic Association Database)
Genes: NOS3

## adrenal insufficiency; autoimmune diseases
disease cluster belonging to disease group immune (Genetic Association Database)
Genes: HLA-DQA1, HLA-DQB1

## lung cancer; esophageal cancer; stomach cancer; bladder cancer
disease cluster belonging to disease group cancer (Genetic Association Database)
Genes: CYP2C19

## carcinoma, hepatocellular; hepatitis b; lcc - liver cell carcinoma; liver neoplasms
disease cluster belonging to disease group cancer (Genetic Association Database)
Genes: CCND2, CYP1A1, GSTT1, IL10, TGFB1

## myelodysplastic syndromes; purpura, thrombocytopenic, idiopathic
disease cluster belonging to disease group cancer (Genetic Association Database)
Genes: CSF1R, NRAS

## brain neoplasms; breast neoplasms; laryngeal neoplasm; laryngeal neoplasms; mammary neoplasms; neoplasms; thyroid neoplasm; thyroid neoplasms
disease cluster belonging to disease group cancer (Genetic Association Database)
Genes: CCR5

## diabetes mellitus, type 2; diabetic retinopathy;
disease cluster belonging to disease group metabolic (Genetic Association Database)
Genes: VEGFA

## carcinoma; laryngeal neoplasms
disease cluster belonging to disease group cancer (Genetic Association Database)
Genes: OGG1, XRCC1

## hyperhomocysteinemia; retinal artery occlusion
disease cluster belonging to disease group metabolic (Genetic Association Database)
Genes: MTHFR

## traumatic brain imjury
disease cluster belonging to disease group other (Genetic Association Database)
Genes: APOE

## abortion, habitual; activated protein c resistance; thrombosis
disease cluster belonging to disease group reproduction (Genetic Association Database)
Genes: F5

## renal cancer; morphine response
disease cluster belonging to disease group cancer (Genetic Association Database)
Genes: ABCB1, OPRM1

## apoplexy; carotid artery diseases; hemochromatosis; hypertension; stroke
disease cluster belonging to disease group cardiovascular (Genetic Association Database)
Genes: HFE

## coronary artery disease; hyperhomocysteinemia
disease cluster belonging to disease group cardiovascular (Genetic Association Database)
Genes: F2, F5, MTHFR, MTR, MTRR

## ductus arteriosus, patent; heart septal defects, atrial
disease cluster belonging to disease group cardiovascular (Genetic Association Database)
Genes: MTHFR

## fetal growth retardation
slow or limited development during the fetal period (sensu Mus: from E14 through birth) (Mammalian Phenotype Ontology, MP_0004201)
Genes: AK1, FAS, GSTM1, GSTT1, TNF

## chemotherapy-induced leukemia
disease cluster belonging to disease group cancer (Genetic Association Database)
Genes: GSTP1

## apoplexy; coronary artery disease; stroke; thrombosis
disease cluster belonging to disease group cardiovascular (Genetic Association Database)
Genes: DDAH1

## down syndrome; fetal diseases
disease cluster belonging to disease group developmental (Genetic Association Database)
Genes: MTHFR

## hiv infections; hypertriglyceridemia
disease cluster belonging to disease group infection (Genetic Association Database)
Genes: APOA5

## colorectal neoplasms; neoplasms; stomach neoplasms
disease cluster belonging to disease group cancer (Genetic Association Database)
Genes: DPYD

## colonic neoplasms; peripheral nervous system diseases
disease cluster belonging to disease group cancer (Genetic Association Database)
Genes: ABCC2, GSTP1


Collection: GAD Gene-Disease Associations
